# negative regulation of protein neddylation

Organism: Canis lupus familiaris
Source: Gene Ontology annotations
Aspect: biological process
Evidence codes: IEA electronic annotation

Any process that stops, prevents or reduces the frequency, rate or extent of protein neddylation.

Genes annotated directly (1):
- DCUN1D3 (defective in cullin neddylation 1 domain containing 3): involved in, IEA

Identifier: GO:2000435
Synonyms: negative regulation of RUB1-protein conjugation
Parent terms: is a negative regulation of protein modification by small protein conjugation or removal; is a regulation of protein neddylation
Regulates: negatively regulates protein neddylation
